microRNA set: ATPase-coupled intramembrane lipid transporter activity (GO:0140326)
Species: Mus musculus
Database: miEAA, GO Annotations indirect mature

microRNAs (27):
- mmu-miR-30e-5p
- mmu-miR-466a-3p
- mmu-miR-669f-3p
- mmu-miR-297a-5p
- mmu-miR-223-3p
- mmu-miR-467g
- mmu-miR-7b-5p
- mmu-miR-15a-5p
- mmu-miR-325-3p
- mmu-miR-466d-3p
- mmu-miR-758-3p
- mmu-miR-19a-3p
- mmu-miR-181a-5p
- mmu-miR-466n-3p
- mmu-miR-19b-3p
- mmu-miR-411-5p
- mmu-miR-345-3p
- mmu-miR-323-3p
- mmu-miR-466l-3p
- mmu-miR-1199-5p
- mmu-miR-425-5p
- mmu-miR-543-3p
- mmu-miR-669m-3p
- mmu-miR-466e-3p
- mmu-miR-9-5p
- mmu-miR-1897-5p
- mmu-miR-297b-3p
